Organism: Homo sapiens
Source: miEAA, miRTarBase mature

microRNAs (44):
hsa-miR-6715a-3p, hsa-miR-130b-5p, hsa-miR-3925-5p, hsa-miR-4731-3p, hsa-miR-617, hsa-miR-4743-3p, hsa-miR-1976, hsa-miR-4652-3p, hsa-miR-5587-3p, hsa-miR-144-3p, hsa-miR-660-3p, hsa-miR-1266-3p, hsa-miR-7153-5p, hsa-miR-627-3p, hsa-miR-1913, hsa-miR-6882-5p, hsa-miR-6505-3p, hsa-miR-324-3p, hsa-miR-497-3p, hsa-miR-6719-3p, hsa-miR-101-3p, hsa-miR-361-3p, hsa-miR-3074-5p, hsa-miR-6802-3p, hsa-miR-4801,
hsa-miR-6727-3p, hsa-miR-3123, hsa-miR-141-5p, hsa-miR-4526, hsa-miR-6730-3p, hsa-miR-19a-3p, hsa-miR-146b-5p, hsa-miR-4726-3p, hsa-miR-6832-3p, hsa-miR-19b-3p, hsa-miR-6888-3p, hsa-miR-6747-3p, hsa-miR-335-5p, hsa-miR-3660, hsa-miR-3976, hsa-miR-3121-3p, hsa-miR-146a-5p, hsa-miR-4749-3p, hsa-miR-4722-3p

microRNA set: MFSD6
